neuronal ceroid lipofuscinosis 15
Xenopus laevis, Alliance of Genome Resources disease annotations

A neuronal ceroid lipofuscinosis that is characterized by severe global developmental delay apparent in infancy or early childhood and that has material basis in heterozygous mutation in the CLCN6 gene on chromosome 1p36.

Identifier: DOID:0061189
Synonyms: childhood-onset neurodegeneration with hypotonia, respiratory insufficiency and brain imaging abnormalities; CLCN6-related condition; CLN15; CONRIBA
Parent terms: is a autosomal dominant disease; is a respiratory failure; is a neuronal ceroid lipofuscinosis; is a eating disorder; is a Neurodevelopmental Disorders; is a Muscle Hypotonia
Evidence codes: IEA electronic annotation

Associated genes (1):
- clcn6.L (chloride channel, voltage-sensitive 6 L homeolog): implicated via orthology, IEA based on CLCN6 (Hsa)
